Organism: Homo sapiens
Source: DisGeNET, all sources
Class: Finding

Score 0.1 to 0.3 (10):
TCF4, RAB11B, ZEB2, SLC9A6, SATB2, TASP1, TBC1D23, HDAC8, ZSWIM6, WDR26

Disease: Happy demeanor
UMLS: C1856115
